rescue of stalled cytosolic ribosome
Dictyostelium discoideum, Gene Ontology annotations

A process of cytosolic translational elongation that takes place when a cytosolic ribosome has stalled during translation, and results in freeing the ribosome from the stalled translation complex.

Identifier: GO:0072344
Parent terms: is a cytoplasmic translational elongation; is a ribosome disassembly
Aspect: biological process
Evidence codes: IBA biological aspect of ancestor; IEA electronic annotation; ISS sequence or structural similarity

Genes annotated directly (5):
- ascc2 (activating signal cointegrator 1 complex subunit): involved in, ISS
- ascc3 (DEAD/DEAH box helicase): involved in, ISS
- DDB_G0269884 (hypothetical protein): involved in, IEA
- DDB_G0275581 (hypothetical protein): involved in, IEA; IBA
- DDB_G0289583 (DUF814 family protein): involved in, IBA; IEA

Genes annotated directly: involved in, IBA (8):
DDB_G0272911, DDB_G0272933, DDB_G0285529, DDB_G0285531, gpbB, HBS1, pelo, rnf160
